resistance to chemicals: increased (palmitoleic acid)
Saccharomyces cerevisiae S288C, Saccharomyces Genome Database phenotype annotations

Parent terms: is a resistance to chemicals: increased

Genes whose perturbation gives this phenotype (33):
- MDM31 (Mdm31p): null, systematic mutation set, growth stimulated by palmitoleic acid while it is inhibited by oleic acid PMID:23071506
- SAC3 (Sac3p): null, systematic mutation set, growth stimulated by palmitoleic acid while it is unaffected by oleic acid PMID:23071506
- ASM4 (FG-nucleoporin ASM4): null, systematic mutation set, growth stimulated by both palmitoleic acid and oleic acid PMID:23071506
- DOC1 (anaphase promoting complex subunit DOC1): null, systematic mutation set, growth stimulated by both palmitoleic acid and oleic acid PMID:23071506
- MNE1 (Mne1p): null, systematic mutation set, growth stimulated by palmitoleic acid while it is unaffected by oleic acid PMID:23071506
- MRP49 (mitochondrial 54S ribosomal protein mL61 MRP49): null, systematic mutation set, growth stimulated by both palmitoleic acid and oleic acid PMID:23071506
- NKP2 (Nkp2p): null, systematic mutation set, growth stimulated by palmitoleic acid while it is unaffected by oleic acid PMID:23071506
- SAM37 (SAM complex subunit SAM37): null, systematic mutation set, growth stimulated by both palmitoleic acid and oleic acid PMID:23071506
- YVH1 (tyrosine protein phosphatase YVH1): null, systematic mutation set, growth stimulated by palmitoleic acid while it is unaffected by oleic acid PMID:23071506
- MET18 (Met18p): null, systematic mutation set, growth stimulated by palmitoleic acid while it is inhibited by oleic acid PMID:23071506
- BUD23 (18S rRNA (guanine1575-N7)-methyltransferase): null, systematic mutation set, growth stimulated by palmitoleic acid while it is unaffected by oleic acid PMID:23071506
- MMM1 (ERMES complex subunit MMM1): null, systematic mutation set, growth stimulated by both palmitoleic acid and oleic acid PMID:23071506
- MRPL1 (mitochondrial 54S ribosomal protein uL1m MRPL1): null, systematic mutation set, growth stimulated by palmitoleic acid while it is unaffected by oleic acid PMID:23071506
- CAT8 (DNA-binding transcription factor CAT8): null, systematic mutation set, growth stimulated by both palmitoleic acid and oleic acid PMID:23071506
- MRS2 (Mrs2p): null, systematic mutation set, growth stimulated by palmitoleic acid while it is inhibited by oleic acid PMID:23071506
- THO2 (Tho2p): null, systematic mutation set, growth stimulated by palmitoleic acid while it is unaffected by oleic acid PMID:23071506
- NUP133 (Nup133p): null, systematic mutation set, growth stimulated by palmitoleic acid while it is unaffected by oleic acid PMID:23071506
- PAC10 (tubulin-binding prefolding complex subunit PAC10): null, systematic mutation set, growth stimulated by both palmitoleic acid and oleic acid PMID:23071506
- ICL1 (isocitrate lyase 1): null, systematic mutation set, growth stimulated by both palmitoleic acid and oleic acid PMID:23071506
- AIM23 (Aim23p): null, systematic mutation set, growth stimulated by palmitoleic acid while it is unaffected by oleic acid PMID:23071506
- LOC1 (Loc1p): null, systematic mutation set, growth stimulated by palmitoleic acid while it is unaffected by oleic acid PMID:23071506
- DEF1 (DNA damage-responsive RNA polymerase-degradation factor DEF1): null, systematic mutation set, growth stimulated by palmitoleic acid while it is unaffected by oleic acid PMID:23071506
- BUD16 (putative pyridoxal kinase BUD16): null, systematic mutation set, growth stimulated by palmitoleic acid while it is unaffected by oleic acid PMID:23071506
- PMP3 (Pmp3p): null, systematic mutation set, growth stimulated by both palmitoleic acid and oleic acid PMID:23071506
- POR1 (porin POR1): null, systematic mutation set, growth stimulated by palmitoleic acid while it is unaffected by oleic acid PMID:23071506
- YML094C-A: null, systematic mutation set, growth stimulated by palmitoleic acid while it is unaffected by oleic acid PMID:23071506
- RSC2 (Rsc2p): null, systematic mutation set, growth stimulated by palmitoleic acid while it is unaffected by oleic acid PMID:23071506
- SFP1 (zinc-coordinating transcription factor SFP1): null, systematic mutation set, growth stimulated by palmitoleic acid while it is unaffected by oleic acid PMID:23071506
- EAF7 (Eaf7p): null, systematic mutation set, growth stimulated by both palmitoleic acid and oleic acid PMID:23071506
- RPL23B (60S ribosomal protein uL14 RPL23B): null, systematic mutation set, growth stimulated by palmitoleic acid while it is unaffected by oleic acid PMID:23071506
- HIT1 (Hit1p): null, systematic mutation set, growth stimulated by palmitoleic acid while it is unaffected by oleic acid PMID:23071506
- ATP18 (F1F0 ATP synthase subunit i): null, systematic mutation set, growth stimulated by palmitoleic acid while it is unaffected by oleic acid PMID:23071506
- YGL218W: null, systematic mutation set, growth stimulated by both palmitoleic acid and oleic acid PMID:23071506
